Organism: Homo sapiens
Source: Enrichr library Rummagene transcription factors
Set type: gene sets mined from supplementary tables of open-access papers
Resource: https://rummagene.com/

Genes (953):
HTR1A, IGLL5, GABRB3, APOBEC3H, H4C1, APOE, PRUNE2, NFE2L3, HAUS3, APBA3, TBL1Y, NEDD9, ADPRHL1, FRZB, UGT2B15, ARHGDIA, FLG2, PPA1, TAF1D, CMTM3, NHLH2, UGT2B17, BIRC5, NEDD4L, KCNC1,
KLF6, KRT17, KDF1, CCL3L1, MDM4, EGR3, PROS1, KCNK1, ZC2HC1A, UHRF1, SNCB, CPXM2, CBR3, DMBT1, AGR3, PLA1A, UGGT1, CARD9, CFI, HNF4A, HENMT1, SYNPO2L, ELL3, PSD3, CDH11,
CADM1, S100A8, C4B, MYL10, UGT2B28, SERPINB4, GPT, TRIM68, ESRRA, APOBEC2, DSG3, LILRA3, SOX17, CTHRC1, ZDHHC9, FCGR3A, HLA-DRB3, APOBEC3F, BATF, RNF43, RGS10, ANKHD1, F7, SPINK1, FOXJ1,
COX6A2, LMNTD1, SLC7A7, NCF2, MXD4, H4C11, CHRM3, GDF11, RIMS1, OXT, CD3D, MMP7, PERM1, GPR4, TRPM4, ITGBL1, SFRP4, PREX1, SMOC2, LAIR2, RPL22L1, SCUBE1, STMN2, HCFC1R1, ZFP30,
PARG, C1R, PPP6R1, NR4A3, TUBB2A, SI, CCL4, F13A1, PYCR3, TGFBI, FAAH, CXCL1, CAMKK2, GNL3, DNAJB2, NR4A2, H4C12, NNMT, KIF22, SLC26A2, TTLL5, NRAP, IL33R, HS3ST1, TXLNG,
LRRC2, LILRB5, LAPTM5, CLDN7, PRG4, SLPI, TMEM130, LPP, BOK, SPAG5, LAIR1, ELF3, EIF4B, FCER2, GALNT7, GLRB, H4C9, SOD2, JUNB, KLK12, HSD17B11, CAPN10, TDO2, PRR7, LSP1,
CPZ, FGD4, PLAT, PDZK1IP1, NT5DC2, PAQR6, APOL1, ERG, DCLK3, ARHGAP45, ZIC2, NRP2, FAP, SPRY1, REEP3, H4C16, ADM, SLN, RBM33, H2AC8, TMEM131L, ZCCHC2, SNRNP70, EIF4EBP1, HSPD1,
LILRA2, ANGPTL3, KDM8, CYP4F3, CCL19, GNL2, APOBEC3G, GASK1B, ATAD3C, PBX4, ERP27, ADRB2, ENTREP1, FZD4, TMTC4, TBX2, MIP, PLEK, F2R, GATA5, PEX6, SIPA1L2, BAIAP3, VMP1, CLDN3,
INSL6, MBP, CNPY3, INHBA, ITPR3, PCDH11Y, ERRFI1, CCR7, MGAT4B, NCR1, LRP4, CADPS, PDGFRB, RPL36, GRB14, MTHFD2, VASN, UBD, MYH4, DZIP1L, ADAM2, CRISP3, IL1RAP, IL1B, SOX5,
MATK, C1QTNF4, CHRNA4, SMOX, DNAJC14, SELE, THEMIS2, NEIL3, EMB, UGT2B10, UAP1, KPNB1, TACSTD2, H4C14, HRH1, SLC16A3, GGTLC2, SSH1, LRRC8E, IER2, VIP, PCDH11X, ZNF511, MYO18B, ARB2A,
TCIM, GAL, ELF4, TMSB10, COL9A2, AMACR, H4C4, ZDHHC11, ITGAL, RAB17, CLDN4, OR51E2, CLTB, GUSB, CDK19, CENPN, PABPC3, CCL2, TXLNB, HLA-DQB2, DPP10, URGCP, IL4I1, TXNDC17, BHLHE41,
DNAJC2, EVI5, CD48, TSSK1B, CCDC125, MCOLN2, MARCKSL1, ARPP21, DEFA5, S100A11, UPK1B, CD28, NCAPG, PNMT, HAPLN3, MICAL2, ATP8A1, CD52, GADD45G, ALDOB, NFKBIA, PAXBP1, RUNX3, ARHGEF26, FCGR3B,
IGSF6, ERI2, CD14, SPINK2, ENPP3, SLCO1B7, BTG2, GUCY1A1, PIM3, GCM1, ODC1, PALM, CD53, LCE1E, KCNK10, GP1BB, GCNT3, MTARC1, GTF3C6, CATSPER2, VAV1, MS4A4E, RASSF7, CASKIN2, ALDH3A1,
MYB, GOLM1, GADD45B, BICD2, CDC37, HS3ST2, UGT2B4, PHF6, PGC, MALT1, H4C6, PLA2G7, EPOR, ADAMTS9, CEBPE, TMF1, LCP2, TACC3, GFUS, PIK3R3, PABPC1, ITGAX, MB, PYCR1, LCN2,
TIMM13, IL17C, MCCC2, AKAP17A, MYRIP, ACTN2, TMEM178A, LNX1, MEI1, MBOAT2, ZFAND5, CBR4, THBS1, DGCR6L, RFX6, IER5, LTB, AGMAT, ACTN4, MAF1, DUS1L, SCGB1A1, GMDS, HS6ST2, PTP4A1,
HEYL, ROR1, HCK, APOC1, THBD, MANEAL, RIPK2, IL20RB, OGT, DNASE2B, IDO1, GON4L, DEFB119, SGK1, GATA6, H4C3, RORA, NKX2-2, SPDEF, ENC1, ZNF217, SLC2A14, AK5, PFKFB3, TEAD3,
FCGR2C, DYRK3, CST6, MYO7A, PCTP, CST7, TDRP, IL1RAPL1, MID1IP1, SUCNR1, KHDRBS3, CDK9, PLXND1, NAIP, SLC37A1, AREG, MED16, OGDHL, CCN2, DIDO1, KCNN2, CCL3L3, IRF5, CCN1, RBP3,
CDC42BPB, CLDN1, RHOU, PLEKHS1, CXCL11, CA8, ZC3H7B, PLD3, PRSS22, SLC19A2, LPGAT1, MEX3B, PITX2, IGLL1, OPALIN, RNF24, CDCA2, PRKAG3, GSC2, KCNN4, DNAJC12, REG4, MYL11, UCN, DGCR6,
C4A, PRSS8, LILRA6, COL10A1, ERBB3, NCKAP1L, NLRP12, FLVCR1, HLA-DRB1, RHPN1, KLF13, MIF, F3, FKBP11, CD83, AGR2, TBX4, TYROBP, REPS2, BCL3, NECTIN2, GSR, UQCC2, PDIA5, CCL4L1,
H2AC19, FGF13, FNBP4, ADRA2A, PZP, BICD1, ASB7, IER3, CD247, STEAP4, INF2, HLA-DRB5, CHRDL2, CKMT1A, SP5, RIGI, ATF3, ZNF467, KLF2, ETS2, FAM3D, DUSP5, LAMP5, TRAF3IP3, WNT2,
AKAP8L, ACY1, BIRC3, GCNT1, LCE1B, RAC2, MMP19, EXOSC5, PRKCSH, NUDT8, EEF1A2, THBS4, ITGA8, TUT7, APRT, MS4A4A, APOL4, CXXC4, SEL1L, C1QB, PTPRN2, SLC15A3, PHIP, REXO2, CETN1,
OPLAH, CORO1B, CXCL14, ST14, RAB3B, COPE, CNKSR3, FAM24A, F2, SLCO1A2, VSTM2L, CXCL9, CTRB2, RABEP2, APOBEC3D, FCGR1BP, SLC13A3, EGR2, ATAD3B, IFNG, PRR16, KRT4, F5, S100A9, ICA1,
EXOSC6, FBP1, GBP5, RHBDF2, RPS2, HSPB7, CXCL3, RACK1, POLB, TRA, TMC4, APOC4, LILRA1, CSRP3, HMG20B, HTRA3, HM13, MUC1, TOM1, ENTPD5, FA2H, CCDC198, TNS1, SIN3B, LFNG,
ANKRD44, SMPD3, DHX57, RHOB, MKI67, OR52N5, CEBPB, UGT2B7, IL6, RPF2, CITED2, TNFAIP2, H2BC5, CHI3L1, CRIP1, SPOCK1, H4C5, RERE, FPR1, FCGR2B, PKIG, SPATA19, PNRC1, LPXN, CPA5,
SLCO1B3, TMEM87A, DAPK1, EFNA1, EDN1, CAPN2, TIPARP, SIX4, OCLN, ATAD3A, PLK3, CAMP, APOBEC3B, MAN1B1, FLOT1, PTGS2, RAMP1, LPL, KCTD12, H4C8, POLR2E, RPL29, SDK1, PPIL6, THSD1,
FZD8, BTBD7, CISH, MCTP2, EPCAM, CCDC3, VEGFA, NET1, CGREF1, TMEM45B, TNIP3, CACNA1D, MOXD1, TSPAN3, ASB9, ABTB3, HDLBP, STAP1, ENAH, PPP3CA, RASD1, CAMK1, SRC, KIF16B, INPP5D,
CRB3, ZFP36L1, RCN3, CCDC85B, AGTR1, CCL18, TRIB3, MILR1, PPP1R1B, PMM2, CXCR4, PRXL2C, HLA-DQA2, SHMT2, CSRNP1, TNNC1, SLC39A2, FUT9, PWWP3B, MAN2A2, UCK2, TREM2, ZDHHC11B, CCDC50, LILRB1,
RIPOR3, CCDC88B, FAM24B, GALNT15, SERPINB3, PIM2, ZFP36, ZNF236, EZH2, CD69, RUNX1, DUSP1, CX3CL1, PLTP, ZNF692, FBXO25, PCDHB2, CCDC78, GGT2P, DIRAS2, GNG12, NIPA2, APOL2, TNFRSF21, PAFAH1B3,
ANKHD1-EIF4EBP3, CYTH3, TMEM132A, HLA-DQB1, RGS16, HES1, ZFX, KRT8, MAL2, GPX2, KLF4, INPP5J, U2AF2, LARP1B, CD2, LMTK1, CLEC12A, NUF2, SERINC2, SLCO1B1, LRATD2, LCE1C, XBP1, HLA-DMB, RGS1,
H2AC18, ARHGDIB, JMY, ZNF385B, C1QA, KRTCAP3, AFDN, H4C2, KCNE4, SIM2, TSPAN33, RASSF2, INSM1, IPO11, CASP2, TBX1, CEBPD, NIN, FOSL2, MAOA, APOD, SPP1, LILRB2, MYOM3, HLA-DQA1,
PDIA2, HSPB3, DUSP6, LILRA4, RAPGEF5, PTPRK, GGT1, ANGPTL4, APOLD1, TESMIN, PTPRC, CH25H, MRPL41, TOX3, CXCL2, TRIB1, ISG20, CCL3, STX6, GGT3P, RNF186, NEK3, C3, GPSM1, APOL3,
JUN, IL27, NEURL1, AVPI1, FCGR1A, SFXN4, MRAS, MUC6, GRB10, NOP16, SAT1, CLYBL, ARMC3, PIM1, BRDT, LAMC2, CAMK2B, SLC20A1, PHLDA1, ACSM3, ADGRF1, NUCB1, KRT18, TBL1X, IFNGR1,
PCDHB10, AKAP17BP, ASB5, SOCS3, GALE, LAD1, SFTPA1, PDK4, SYNPO, AIF1, RCC1, ICAM1, TAP1, IRF2BP2, TEAD4, GIPC2, MAFF, DHDH, PAPLN, LRP8, HLA-DRB4, KCNH8, HTRA4, TMPRSS4, ARID5A,
WNK2, ZNF768, PAX8, SMIM3, APBB1IP, CSF1R, CBLC, CRTAC1, MLPH, YY1AP1, FCGR2A, H2AC4, TGM2, SLC25A27, TMC5, TNFRSF12A, EGR1, PPDPF, LIPF, CD70, MMD, TOR1AIP2, GSTT4, AIF1L, ADAP2,
FOSB, ACSM1, CCL4L2, MAP2, SRGAP2, H4C13, UBE2E3, C4B_2, GGCT, GPR183, NFKBIL1, ZNF507, DUSP2, C5AR1, TIMP3, VIPR1, APOF, B3GAT1, BCL6, SLC22A23, PSCA, SBF1, NDUFAF6, COL1A1, PDLIM5,
TFE3, SFTPA2, MELK, CNTD1, AMPD1, PKHD1, KLF10, UGT2B11, PIK3R5, SLC43A1, BAMBI, RPH3A, LY96, GZMK, TSSK1A, COMP, P4HTM, IGF2, ACSL5, YIF1B, SLCO2B1, TESC, PCDHB9, CITED4, SLC2A3,
SHROOM1, PTGER4, DNAJC10, LIMK1, IL1RN, MCL1, NR4A1, MCFD2, GGTLC3, IFI30, H4C15, NTN1, RAB43, H1-3, CDKN1A, GDF15, PICK1, CTRB1, RPGRIP1, CCT6A, TFPI2, H2AC25, SERPINA3, CATSPERB, A2M,
BIK, CSGALNACT1, AFF1, CXCL10, CALML5, LBR, THBS2, CKMT1B, CAVIN1, GGTLC1, EMP1, TLCD5, SAMHD1, MMP10, B3GNT5, RAD54B, ARHGAP30, PAX3, HPN, SRARP, FERMT3, FOS, NOX4, FOXD1, MFSD12,
MYO6, TRAC, TNNI2

Gene set: PMC2866657-pone.0010547.s001.xls-ERG-high-GENES UPREGULATED IN ERGhigh ERG
Study: PMC2866657
